# CDX2 (caudal type homeobox 2) (part 1 of 3)

Organism: Homo sapiens
Source: UniBind robust binding sites
Method: ChIP-seq peaks with a well-placed motif match, within 1000 bases of a transcription start site; from most of the collection's experiments

Genes with a site, most supported first (5945):
EPRS1, MALRD1, LIMA1, HOXC6, HOXC5, MIR615, TSPAN8, HOXB4, MIR10A, ENSG00000227036, ENSG00000262001, Y_RNA, RNU6-702P, ENSG00000267097, ROCK2, RNA5SP121, CECR3, AL020994.1, NFKBIZ, ENSG00000289243, TRIM2, ENSG00000288637, ENSG00000253552, CDH17, RNF186-AS1,
ARID1A, ENSG00000290006, AK2, LOC130932201, GPBP1L1, TMEM69, LINC01555, Metazoa_SRP, PIGC, LAMC2, GS1-204I12.4, GPATCH2, SPATA17, SLC30A10, AL590378.1, ADK, GRID1-AS2, CCDC186, MIR2110, LINC02709, LOC124902629, ENSG00000289919, MIR6124, PIK3C2A, PRR5L,
ACCS, ENSG00000255007, AP003064.2, MIR192, MIR194-2, MIR3165, RNF169, UVRAG, ENSG00000279701, RNU4-86P, GUCY2C, SCAF11, ENSG00000241146, HOXC4, ENSG00000273046, ENSG00000289854, LOC124900329, WSB2, RNU4-1, DIAPH3-AS1, AL161663.2, RDH11, FOXN3, DUT, AC090181.2,
ZFAND6, ADGRG1, ENSG00000259867, AC092723.4, CYB5D2, GSDMB, NMT1, DCAKD, ENSG00000278963, MRO, TRMT1, AP1M1, AC020911.3, MIR3188, ENSG00000267348, ZBTB45, PUM2, ENSG00000213594, SLC3A1, GCC2, NOSTRIN, SP5, LINC01124, ENSG00000232555, MAVS,
AL161937.1, LINC01275, ITSN1, TTLL3, GLYCTK, LOC105374041, ENSG00000279320, TM4SF4, AC080013.3, LINC02023, LINC02015, ENSG00000197099, UTS2B, FGFBP1, AC098680.2, RHOH, RUFY3, RNU6-784P, AC009570.1, CXCL9, ENSG00000239793, BANK1, FABP2, SH3D19, ENSG00000251249,
AC010280.1, AC116337.3, MEF2C, AC026780.1, ENSG00000280987, ENSG00000270612, LINC01411, ENSG00000285219, H2AC4, MEP1A, NCOA7, AL162582.1, LINC02889, MACC1, GIRGL, HOXA3, HOXA4, CLDN4, PHTF2, TMEM60, RPL7P30, LOC105375440, BCAP29, LINC01392, TSPAN12,
LINC02964, TMC1, ZNF169, ZNF510, GALNT12, LOC124902229, RAB14, ENSG00000236643, NRARP, MID1, ENSG00000236751, CUL4B, MCTS1, GNB1, ENSG00000287828, RNU5E-1, AL021155.5, DHRS3, ENSG00000288927, KAZN, AL451042.1, RPL22P3, PNRC2, NR0B2, LINC02811,
NFYC, FOXJ3, MUTYH, TESK2, ENSG00000288208, SLC5A9, TTC39A, NFIA, PATJ, ATG4C, CACHD1, ENSG00000238139, CRYZ, TYW3, SAMD13, BCAR3, LOC124905716, UBE2WP1, RTCA, ENSG00000224616, LINC01676, BCAS2, CSDE1, REG4, LIX1L-AS1,
RNVU1-27, RPRD2, ILF2, PMVK, AL451085.1, TMEM79, SMG5, MIR9-1HG, FCRL2, LINC01133, DCAF8-DT, C1orf226, ENSG00000259788, PBX1, RPS17P6, ENSG00000234604, RABGAP1L, RABGAP1L-AS1, RASAL2, RALGPS2, ENSG00000229989, DDX59-AS1, RNPEP, ELF3, ENSG00000234678,
AL691482.3, ENSG00000228288, AC098934.4, ENSG00000236035, C4BPB, ENSG00000203709, MIA3, CAPN8, ENSG00000224407, LINC02971, AL590483.1, COX20, ZMYND11, MANCR, USP6NL, CDC123, NUDT5, RNU6ATAC39P, TMEM236, CACNB2, SKIDA1, MLLT10, HSPA8P3, DEPP1, A1CF,
LOC105378305, ENSG00000227121, ENSG00000289834, HK1, ENSG00000232734, USP54, KAT6B, ZNF503, ZNF503-AS2, IFIT2, RNY3P12, TM9SF3, SLC25A28, DNMBP, COL17A1, VWA2, AC063960.1, BUB3, CLRN3, OSBPL5, ENSG00000231070, LOC644169, PPFIBP2, TMEM41B, ZNF143,
ZNF143-AS1, AC013762.1, TSG101, ENSG00000289499, LINC02742, NAT10, EHF, MADD, MED19, TMX2, TMX2-CTNND1, OR9Q1, LINC02733, WDR74, RNU2-2, LOC102723878, VPS51, NEAT1, ENSG00000278050, ENSG00000278144, ENSG00000289259, ENSG00000279243, ENSG00000179038, MIR4692, ENSG00000255507,
INTS4, DLG2, SYTL2, CCDC82, WTAPP1, CASP4, AP003173.1, ZW10, NXPE1, NXPE2, JAML, SORL1, VWA5A, ARHGAP32, PLEKHG6, TAPBPL, CD27-AS1, NCAPD2, MRPL51, COPS7A, AC125494.3, ENSG00000288814, C12orf57, RNU7-1, U47924.1,
ETV6, APOLD1, EMP1, LOC105369668, PTPRO, CMAS, C2CD5, DNAI7, ETFRF1, REP15, YARS2, AC087588.3, ENSG00000289046, VDR, RAB5B, OS9, MIR6502, CAND1, MYRFL, THAP2, RNU6-1012P, PPP1R12A, PPP1R12A-AS1, DUSP6, ENSG00000258224,
BTG1, ENSG00000245904, ENSG00000257345, LOC105369908, CRADD, LINC02410, TBX3, FBXW8, TAOK3, PRKAB1, ANAPC5, OGFOD2, ABCB9, SBNO1-AS1, RNF6, AL138966.2, CDX2, ENSG00000228825, PROSER1, ENSG00000288542, ENSG00000229473, ENSG00000277831, RNU2-6P, RUBCNL, INTS6,
DIAPH3, TDRD3, ENSG00000279754, SPRY2, COL4A2-AS1, AL356019.1, METTL3, ENSG00000256221, LRP10, PABPN1, HEATR5A, AL355112.1, PPP2R3C, PRORP, ENSG00000258790, GEMIN2, MIR6076, MIR4308, CCDC198, ENSG00000288928, PLEKHG3, MAX-AS1, RAD51B, RN7SL108P, LOC107984709,
PTGR2, RNU4ATAC14P, CIPC, STON2, ENSG00000278990, ENSG00000258404, LINC00239, ENSG00000175779, LOC105370802, MAPK6, LEO1, SLTM, BNIP2, TLN2, ENSG00000259370, MAP2K5, CALML4, LRRC49, ABHD17C, PLIN1, RN7SL346P, SEMA4B, FURIN, ENSG00000272888, ENSG00000251209,
PPL, ENSG00000140650, GSPT1, CCP110, IQCK, TNRC6A, CLN3, ENSG00000261832, SEPHS2, ZNF689, ENSG00000289491, ENSG00000279842, CHD9, MIR6773, LINC01572, ENSG00000279591, ZDHHC7, ANKRD11, DPEP1, ENSG00000279040, ENSG00000240813, FLCN, ENSG00000264187, NOS2, TRAF4,
AC010761.2, TMIGD1, EVI2B, PEX12, PSMD3, NR1D1, RAPGEFL1, PTGES3L-AARSD1, RUNDC1, PTGES3L, BRCA1, NBR2, HEXIM2, ENSG00000224505, AC018521.7, HOXB3, HOXB9, MIR8059, TOB1, TOB1-AS1, MSI2, RNVU1-34, RNU6-450P, ENSG00000279361, ENSG00000267653,
CPSF4L, C1QTNF1-AS1, ENSG00000280351, AC027601.4, LINC01895, AP005271.1, GATA6-AS1, TTC39C, DSC2, MBD2, NEDD4L, LOC105372143, SERPINB7, LOC101927404, MISP, AC005391.1, ARHGAP45, TRIP10, GPR108, CCDC159, ADGRE5, FAM32A, NWD1, AC011518.1, AC008738.2,
ENSG00000280023, LGALS4, MIR4530, PLEKHG2, ZNF226, AC138470.2, TOMM40, ENSG00000267282, SYMPK, SPHK2, RPL18, PPP1R15A, ZNF350, U2AF2, ZNF587, ZNF446, AC012313.7, ENSG00000228613, ENSG00000236790, EFR3B, SUPT7L, SLC4A1AP, EIF2AK2, ARL14EPP1, RMDN2,
LINC01913, MTA3, CALM2, ENSG00000273269, RN7SKP119, LOC105369165, AC092839.2, RTN4, RNU6-433P, AC009970.1, XPO1, AC093159.1, ENSG00000273763, SPRED2, MEIS1, SMANTIS, AC012355.1, SUCLG1, ENSG00000289076, ENSG00000276362, FABP1, LOC105373514, LINC02936, AC010976.1, DARS1-AS1,
HNMT, AC061961.1, AC008277.1, TANK, SLC25A12, LOC105373742, CDCA7, ATP5MC3, AC074286.1, NFE2L2, AC079305.1, ENSG00000234663, GULP1, MIR561, COL5A2, TYW5, MAIP1, AC016903.1, LOC105373845, PIKFYVE, AC006994.2, USP37, CNOT9, ENSG00000226666, ACSL3,
AC062015.1, NGEF, LOC101928881, USP40, LOC101927896, ZNF343, ENSG00000256566, CRLS1, MCM8-AS1, AL161938.1, AL049794.2, AL132765.2, SNX5, MGME1, LOC105372564, ID1, ENSG00000289875, TPX2, ENSG00000289492, CBFA2T2, ENSG00000279253, BLCAP, HNF4A, R3HDML-AS1, MIR3646,
SERINC3, AL021578.1, ENSG00000226580, USF1P1, CRYZL1, ENSG00000237945, DYRK1A, ENSG00000205622, PCSEAT, ENSG00000289564, HPS4, ISX, MYH9, EIF3D, CSNK1E, ATF4, TCF20, ENSG00000226989, PACSIN2, SIRAL2, ENSG00000241990, ENSG00000232958, PPARG, CCDC174, NR2C2,
SATB1, ENSG00000228956, LINC01811, AC099332.1, POC1A, ACOX2, RNU6-139P, MIR1284, RN7SL751P, HHLA2, RETNLB, C3orf85, SIDT1, ADCY5, MUC13, ATP2C1, STAG1, CEP70, SLC25A36, TFDP2, PLS1, LINC02032, AADACP1, ENSG00000239941, MBNL1,
MBNL1-AS1, TMEM14EP, PLCH1, TIPARP, LEKR1, RSRC1, SI, LRRC31, NLGN1-AS1, LOC124900562, B3GNT5, ENSG00000233885, ABCC5-AS1, LINC02026, ENSG00000232874, ENSG00000289385, TMEM44, ENSG00000229334, S100P, ENSG00000279859, ATP5MGP3, LINC02473, RBM47, TXK, SLAIN2,
LRRC66, CRACD, UGT2B15, ENSG00000251685, UGT2B7, CXCL8, CXCL2, ENSG00000289241, ANXA3, SMARCAD1, ARHGEF38, ENSG00000250522, GAR1, GAR1-DT, ALPK1, AC053545.1, LINC02615, MGST2, SCOC, AC080078.1, SMIM31, CLCN3, HMGB2, ENSG00000288728, LOC646012,
GOLPH3, ENSG00000272086, AC034223.1, AMACR, ENSG00000289791, SELENOP, LINC02118, ANKRD55-AS1, PDE4D, PART1, ENSG00000273701, ENSG00000275634, ARHGEF28, GCNT4, JMY, RN7SKP34, CAST, RIOK2, AC008883.3, PAM, GIN1, EPB41L4A-AS3, ATG12, HSD17B4, SNCAIP-AS3,
CEP120, AC113398.2, SNORA74D, ZMAT2, VTRNA1-1, ENSG00000292256, SH3RF2, GRXCR2, MIR584, SH3TC2, SH3TC2-DT, SOX30, C5orf52, RN7SL684P, ZFP62, GMDS, RPS25P7, EDN1, JARID2, LOC105374971, SLC17A4, H4C2, NUDT3, BNIP5, DNAH8,
MAD2L1BP, ADGRF4, ENSG00000146147, SH3BGRL2, ENSG00000279022, LINC02542, RNU4-72P, UBE2J1, CEP57L1, ENSG00000228624, RNU4-18P, ENSG00000220412, NHSL1, STXBP5-AS1, ENSG00000289851, ZC3H12D, ENSG00000244167, COL28A1, TAS2R2, ETV1, STK31, HOXA-AS3, ENSG00000272801, ENSG00000273433, HOXA7,
AC004080.4, HOXA9, MIR196B, HOXA11-AS, ENSG00000224322, ENSG00000196295, YAE1-DT, YAE1, AC004870.4, ENSG00000230295, GTF2IRD1, SRI, ENSG00000231170, RPL7P60, SRPK2, ENSG00000242154, DUS4L, COG5, DUS4L-BCAP29, AC004839.2, IFRD1, FOXP2, MIR3666, LINC03189, CPA2,
LINC00513, CHCHD3, RNU6-92P, TMEM140, MGAM2, ENSG00000239719, ENSG00000214106, AF287957.1, CTSB, LOC100128993, ENSG00000253535, DPYSL2, FBXO16, HMBOX1, TTI2, SNORD13, AC124067.4, ENSG00000253181, TCIM, THAP1, ENSG00000286837, HNF4G, TPD52, ENSG00000276418, LOC105375924,
AC009902.3, ENSG00000254182, SLC26A7, AP003117.2, NACA4P, AP001208.1, ENSG00000253669, SYBU, SNTB1-AS2, ENSG00000253227, CCAT2, ENSG00000289906, ENSG00000289405, SMARCA2, LOC100130801, NFIB, ANXA1, ENSG00000270954, GNA14, ENSG00000289440, ENSG00000290551, LOC101927847, ENSG00000229694, LOC105379829, AL158071.4,
ZNF484, FGD3, ENSG00000270332, TMEM38B, LRRC37A5P, GSN, AL162391.1, SLC25A25, NAIF1, LCN2, TRUB2, COQ4, LINC01503, MTCYBP12, MTND6P12, RNU1-142P, DYNLT3, LINC01204, HEPH, RN7SL648P, PLS3, LINC02243, MTND2P28, MTND1P23, ENSG00000288531,
CDK11A, ICMT, ICMT-DT, RNU6-991P, SLC45A1, RERE, RPL7P11, RPL7P7, LZIC, NMNAT1, AL357140.2, KIF1B, RNU6-37P, PEX14, TARDBP, AGTRAP, ENSG00000215909, TMEM51, TMEM51-AS1, FBLIM1, RNU1-1, AL137802.2, RNU1-2, BX284668.6, ENSG00000290122,
ARHGEF10L, ALDH4A1, MRTO4, EMC1, ENSG00000158747, MICOS10, MICOS10-DT, ENSG00000270136, PLA2G2A, HP1BP3, ZBTB40, LACTBL1, KDM1A, TEX46, LUZP1, AL590609.3, ENSG00000215905, IL22RA1, GRHL3, ENSG00000232298, AL031432.1, PAFAH2, CRYBG2, LOC124904769, AL512408.1,
TENT5B, SLC9A1, DNAJC8, MED18, SERINC2, PTP4A2, LOC128031832, AL136115.2, KPNA6, AC114489.1, S100PBP, YARS1, AZIN2, AC099565.1, MRPS15, RNU6-605P, NDUFS5, PABPC4, SNORA55, MFSD2A, AC119677.1, RIMKLA, ERMAP, C1orf210, CDC20-DT,
KDM4A, ENSG00000284989, ST3GAL3, ENSG00000236200, ST3GAL3-AS1, DYNLT4, BTBD19, ENSG00000290041, RNA5SP47, PPIAP36, PRDX1, MAST2, CMPK1, ELAVL4, DMRTA2, AL049637.2, RNU6-1026P, EPS15, AC104170.2, NRDC, KTI12, AL445685.1, ENSG00000285839, TXNDC12, BTF3L4,
ZFYVE9, ENSG00000224680, COA7, ENSG00000233664, PARS2, AC096536.3, AL603840.1, LOC101926907, ENSG00000290013, LINC02777, AL592431.1, ENSG00000237352, HSD52, HOOK1, NFIA-AS2, AC099791.3, ENSG00000236646, ENSG00000237163, LINC00466, ROR1-AS1, RNU4-88P, PDE4B, IL23R, DEPDC1, DEPDC1-AS1,
LINC02791, LINC01758, AL359894.1, LRRC7, CTH, AL354872.2, CASP3P1, ENSG00000226324, ZRANB2-DT, AL354949.1, NEGR1-IT1, NEGR1, ENSG00000285808, ENSG00000280317, RNU4ATAC8P, AL591463.1, AC093158.1, ERICH3-AS1, AC135803.1, SLC44A5, ENSG00000181227, ASB17, AC092813.1, AC092813.2, RNU7-8P,
FUBP1, DNAJB4, AC103591.3, RNU6-1102P, IFI44L, IFI44, RPL23P3, ADGRL4, ENSG00000277670, HNRNPA1P64, ADGRL2, AL157944.1, LINC01361, AL035706.1, ENSG00000229486, ENSG00000213540, DNASE2B, ENSG00000223653, DDAH1, ZNHIT6, RNA5SP51, MIR7856, ENSG00000267561, LMO4, PKN2-AS1,
ENSG00000241975, GBP3, GBP2, RN7SKP272, RNU6-695P, LINC02788, ZNF644, EPHX4, ENSG00000289483, GFI1, EVI5, ENSG00000224093, MTCO3P21, ENSG00000234099, MTND3P21, MTATP6P13, ENSG00000250890, MTCO2P21, ARHGAP29, SLC44A3-AS1, LOC105379825, DPYD-AS2, ENSG00000233557, FRRS1, ENSG00000241073,
EXTL2, AC104506.1, DPH5, DPH5-DT, LOC101928334, ENSG00000271578, RPSAP19, ENSG00000162699, ENSG00000233359, AC099567.1, RN7SKP285, CDK4P1, VAV3, SLC25A24, ENSG00000280186, ENSG00000228665, SARS1, EPS8L3, ENSG00000224927, LOC124900436, LAMTOR5, ENSG00000288803, AL360270.2, CHI3L2, DENND2D,
AL390195.2, ENSG00000234388, RNU7-70P, ENSG00000224167, RSBN1, AL137856.1, HIPK1, RPL26P10, ENSG00000225650, TSHB, ENSG00000233730, ENSG00000214204, MAB21L3, ATP1A1, AL136376.1, ENSG00000228453, MAN1A2, PHGDH, RNVU1-14, AC245014.3, RBM8A, ENSG00000280778, ENSG00000289565, POLR3GL, ANKRD34A,
RNVU1-6, ENSG00000233396, AC239799.2, LOC124904613, PRKAB2, ENSG00000180867, AC242426.2, BCL9, RNVU1-21, MIR5087, ENSG00000206828, LINC00869, BOLA1, H2AC20, H2BC21, H2AC21, MTMR11, OTUD7B, ENSG00000285554, ARNT, LYSMD1, ENSG00000163156, ZNF687-AS1, AL391069.3, AL589765.1,
AL589765.4, RORC, TCHH, SPRR2C, ENSG00000238279, S100A16, S100A14, TPM3, ADAR, PYGO2, ENSG00000271380, SHC1, CKS1B, MIR4258, GBA1, FDPS, KHDC4, LMNA, SLC25A44, MRPL24, CD1D, ENSG00000227295, RPS10P8, OR10R2, LOC107985213,
OR6P1, IFI16, AIM2, DUSP23, LOC101928264, DCAF8, COPA, NCSTN, CD84, TSTD1, ENSG00000270149, USF1, ENSG00000289121, KLHDC9, DEDD, ADAMTS4, NDUFS2, APOA2, FCRLB, ATF6, ATF6-DT, RN7SL861P, RGS4, ENSG00000238022, MGST3,
GPA33, AL359962.1, AL031726.2, LOC101928596, ENSG00000285622, ENSG00000289466, RN7SL333P, MRPS10P1, ENSG00000224896, GORAB-AS1, AL021026.1, PRRC2C, MYOC, DNM3, C1orf105, PRDX6-AS1, AL139142.1, RPS26P12, MRPS14, KIAA0040, LINC02803, RNU2-12P, AL136114.1, AL137796.1, ENSG00000273062,
TOR1AIP1, AL353708.3, CEP350, AL353708.1, MIR3121, AL162431.1, ENSG00000232096, SMG7, SMG7-AS1, AL445228.1, PDC-AS1, AL096803.4, LOC100131939, ENSG00000288562, LINC01036, ENSG00000235083, RGS21, RGS2, MIR1278, B3GALT2, ENSG00000227240, LINC01724, ENSG00000273844, CRB1, NEK7,
ATP6V1G3, MIR181A1, AC096631.1, RIDAP1, NR5A2, AC097065.2, ZNF281, TMEM9, TIMM17A, KDM5B, RABIF, ENSG00000226330, LEMD1, IL20, C1orf116, PFKFB2, YOD1, AL445493.2, LINC01774, MIR205HG, LAMB3, UTP25, HHAT, KCNH1, ENSG00000234233,
NEK2-DT, ATF3, NSL1, TATDN3, PROX1, PROX1-AS1, SMYD2, KRT18P12, PTPN14, CENPF, ENSG00000287008, KCTD3, ESRRG, ENSG00000223375, TGFB2-OT1, AL356364.1, RNA5SP76, MIR215, MIR194-1, ENSG00000221571, LOC124900455, LINC02817, DUSP10, ENSG00000227925, FAM177B,
LOC101927143, ENSG00000229742, NVL, MIR4742, WDR26, DNAH14, ENAH, LOC102723834, SRP9, LINC01641, AL162595.2, LINC01682, LOC124904546, ENSG00000227934, ENSG00000224436, RN7SL299P, MAP3K21, RNU4-77P, MIR4427, AL161640.2, AL161640.1, ENSG00000289057, ENSG00000228044, AL160408.5, LINC01132,
LNCATV, LINC01348, ARID4B, GGPS1, TBCE, LOC124904559, LGALS8, MTCO1P38, MTND2P27, MTND1P25, MTND6P15, MTCYBP15, KRT18P32, LOC105373223, CHRM3-AS2, RGS7, KMO, AL662889.1, AL590483.2, BX323046.2, HNRNPU, RNU6-999P, ENSG00000235021, RPL35AP6, OR2AJ1,
LYPD8, AL441943.2, LINC02669, AL450322.1, AKR1E2, AKR1C4, AL355303.1, TUBAL3, LOC105376381, TAF3, LINC02676, LINC00709, LINC00710, CELF2, UPF2, MIR4481, ENSG00000234091, FRMD4A, FAM107B, DCLRE1C, MEIG1, ENSG00000275001, VIM, ENSG00000229190, MTND2P16,
MTND1P37, ENSG00000238246, LINC02643, ENSG00000223984, RNU6-1141P, ENSG00000277563, KIAA1217, ENSG00000279029, ENKUR, LINC01516, RNU6-946P, ABI1, FAM238C, ACBD5, AL160291.1, ENSG00000232624, LOC124902571, ZNF438, ENSG00000289412, RPS4XP11, ENSG00000234811, EPC1, EPC1-AS1, RNU6-1244P, MTND4LP11,
RN7SL398P, PARD3, ELOBP4, ENSG00000215184, MTND4P18, MTND5P17, ENSG00000225355, AL157387.1, MTND1P18, ZNF248, ENSG00000236514, ZNF33A, RNU6-885P, HNRNPF, ZNF22-AS1, ZNF22, ENSG00000275312, OR13A1, ENSG00000289299, AC074325.1, FRMPD2, ARHGAP22, AC060234.3, DRGX, ASAH2,
ENSG00000236944, MIR605, RSU1P3, ENSG00000289270, CSTF2T, PRKG1, SNRPEP8, ENSG00000270541, CISD1, AC016396.1, TFAM, RN7SKP196, PHYHIPL, ARID5B, JMJD1C, REEP3, LOC124902439, AL513321.2, ENSG00000273360, LRRTM3, ENSG00000289325, AL139240.1, RPL7AP51, CTNNA3, AL133551.1,
HERC4, SLC25A16, ENSG00000221184, KIFBP, TSPAN15, MTND2P15, ENSG00000235645, MACROH2A2, LINC02622, SPOCK2, DDIT4-AS1, ENSG00000238215, ENSG00000279502, P4HA1, AC016394.2, CFAP70, ANXA7, ENSG00000226253, ENSG00000232342, AC063962.1, AC018511.1, AC018511.2, SAMD8, VDAC2, ZNF503-AS1,
ENSG00000278992, AC024603.1, KCNMA1, NUTM2B-AS1, RPS12P2, AC010157.2, ENSG00000288918, RNU1-65P, ENSG00000212769, GPR15LG, LOC105378402, CFL1P1, ANKRD22, ENSG00000270670, ENSG00000280560, AL139340.1, AL391704.1, LINC02653, ENSG00000289512, ENSG00000252993, ENSG00000221042, CPEB3, ENSG00000237417, NOC3L, ENSG00000233377,
CYP2C8, AL365273.1, ENSG00000270099, BLNK, ENSG00000235677, PIK3AP1, RRP12, AL355490.2, ZFYVE27, ENSG00000260475, DNMBP-AS1, OLMALINC, ENSG00000289301, MIR608, AC010789.2, GBF1, ACTR1A, ENSG00000166272, SH3PXD2A-AS1, LOC102724351, GSTO1, LINC02620, AL731574.1, SMNDC1, ACSL5,
MIR4295, TCF7L2, NHLRC2, DCLRE1A, ABLIM1, TRUB1, PNLIPRP1, PNLIPRP2, HSPA12A, ENO4, AL139407.1, SNORA19, LOC124900296, RPL21P16, TACC2, DMBT1, ENSG00000227586, LINC02641, EDRF1, EDRF1-DT, AL158835.2, RNU2-42P, FANK1-AS1, AL589787.2, AL354950.1,
LOC124900609, LRRC27, SIRT3, IFITM1, PTDSS2, CDHR5, SLC25A22, PANO1, AP006621.1, AC061979.1, CTSD, AC068580.1, ENSG00000250644, TSPAN32, AC131971.1, ZNF195, SSU72L5, C11orf40, OR52I2, OR52I1, TRIM68, OR51E2, OR51C1, MMP26, LOC124900304,
OR52S1P, ENSG00000176752, OR56A4, TAF10, AC027804.1, OR5P1P, ENSG00000255159, AC079296.2, WEE1, LOC101928008, ADM, ENSG00000254554, AC124276.1, ENSG00000255400, AC013549.3, TEAD1-AS1, ENSG00000255018, BTBD10, AC021269.3, ENSG00000254791, ENSG00000255088, LINC02683, RRAS2, CYP2R1, CALCP,
INSC, ENSG00000254789, C11orf58, RPL34P24, UEVLD, AC009652.1, NAV2-AS4, ENSG00000270607, NELL1-AS1, LOC100631258, AC040936.1, ENSG00000254465, ENSG00000254594, LOC100533706, ANO3, MUC15, CCDC34, ENSG00000242527, BDNF, METTL15, ENSG00000271332, AC013714.1, ARL14EP, ARL14EP-DT, AL122014.1,
AL137804.1, PAX6, LOC124902847, QSER1, HIPK3, ENSG00000255207, ENSG00000255169, AC113192.1, CD44-DT, IFTAP, RAG2, DNAAF11P1, AC090138.1, ENSG00000255300, ENSG00000255109, AC068205.2, ALKBH3, ENSG00000246250, AMBRA1, ZNF408, ARHGAP1, CKAP5, LRP4-AS1, NR1H3, CELF1,
ENSG00000290402, OR5I1, ENSG00000290744, ENSG00000213604, OR8H1, OR5M9, CNOT12, AP000781.1, TIMM10, CLP1, BTBD18, ENSG00000255146, ENSG00000254853, OR5B19P, FAM111A, AP002358.1, RN7SKP192, AP000640.1, CBLIF, MS4A4E, MS4A4A, LRRC10B, MIR4488, MYRF, TUT1,
ENSG00000255508, SNORA57, CSKMT, ENSG00000255432, C11orf98, LBHD1, UQCC3, UBXN1, TAF6L, AP001160.2, SLC3A2, SNHG1, SNORD25, SNORD27, SNORD26, SLC22A25, ENSG00000270269, MARK2, FKBP2, LOC114841035, AP005273.1, ENSG00000289058, MIR194-2HG, SNX15, ZNHIT2,
AP003068.3, ENSG00000278952, SLC25A45, AP000769.6, ENSG00000290061, MALAT1, MASCRNA, TALAM1, CCDC85B, SLC29A2, ENSG00000256349, TOP6BL, SPTBN2, SYT12, ACY3, ALDH3B1, AP000808.1, ENSG00000260877, AP002892.2, ARAP1, STARD10, ENSG00000255786, RAB6A, MRPL48, PGM2L1,
AP001372.1, ENSG00000254974, ENSG00000286943, RNA5SP344, B3GNT6, AQP11, THRSP, MIR5579, ENSG00000279295, ENSG00000254747, RAB30, ANKRD42, ANKRD42-DT, CCDC90B, ENSG00000255234, ENSG00000255311, TMEM126B, LOC100289518, HIKESHI, ME3, ENSG00000271318, ENSG00000278929, MTCYBP41, ENSG00000255022, ENSG00000279793,
ENSG00000280307, TYR, NOX4, H3P34, ENSG00000279056, TRIM77, ENSG00000280385, CHORDC1, ENSG00000261645, ENSG00000279438, RPL7AP57, FAT3, MTNR1B, ENSG00000280379, SLC36A4, ENSG00000233737, SMCO4, CEP295, SNORD6, SNORA32, SNORA25, SNORA18, SNORA40, SNORD5, MIR1304,
VSTM5, HPRT1P3, HEPHL1, PANX1, MIR548L, ANKRD49, ENSG00000213368, RNA5SP345, MTMR2, JRKL, ENSG00000270753, CNTN5, ENSG00000255059, YAP1, AP000942.2, BIRC3, TMEM123, LOC102723838, MMP1, MMP13, AP001486.2, MTATP6P15, MTCO2P15, MTCO1P15, MTND2P26,
MTND1P36, ENSG00000254824, AP003043.1, ENSG00000288255, ENSG00000255336, ENSG00000255065, CWF19L2, METTL5P4, SLN, SLC35F2, ACAT1, POGLUT3, EXPH5, DDX10, ENSG00000254730, ENSG00000270423, RPS17P15, DLAT, IL18, ENSG00000254638, TTC12, RNU6-1107P, NXPE4, ENSG00000256972, AP000462.1,
BUD13, BUD13-DT, RNY4P6, FXYD6-AS1, MPZL3, UBE4A, TMEM25, TTC36-AS1, AP000941.1, H2AX, DPAGT1, ENSG00000289124, ARHGEF12, TRPC6P5, MIR125B1, TMEM225, OR10D5P, OR8G5, SIAE, AP000866.6, AP001007.3, CHEK1, TIRAP, DCPS, TIRAP-AS1,
ENSG00000278215, ST3GAL4, ENSG00000257271, ENSG00000289093, NFRKB, PRDM10, PRDM10-DT, RPL34P21, LOC124902819, ENSG00000255371, AP004550.1, AP001999.1, WNK1, RAD52, ADIPOR2, ENSG00000256837, FOXM1, RHNO1, AC005908.2, DYRK4, GAU1, GALNT8, VAMP1, U47924.3, U47924.2,
MIR200CHG, APOBEC1, FAM66C, DEFB109F, AICDA, PHC1, M6PR, LINC02367, AC009533.3, ENSG00000290469, CLEC2A, CLEC1B, KLRC1, LINC02366, TAS2R7, TAS2R8, TAS2R9, PRH1, TAS2R20, TAS2R18P, PRB3, PRB2, BCL2L14, MANSC1, CREBL2,
GPRC5D-AS1, LINC01559, ATF7IP, ENSG00000214772, H4C16, SMCO3, ERP27, ARHGDIB, ENSG00000256283, AC073651.1, ENSG00000256627, EPS8, MGST1, LMO3, PLEKHA5, ENSG00000255910, ENSG00000256287, PYROXD1, AC007671.1, AC084819.1, LINC02955, ENSG00000256353, RPL21P102, AC023510.1, AC092794.1,
ENSG00000279173, LMNTD1, ENSG00000255725, AC019209.2, SSPN-AS1, INTS13, LOC124902904, ENSG00000290042, AC009509.2, MRPS35, ENSG00000256377, ENSG00000256378, CCDC91, AC012150.2, ERGIC2, AC009320.1, ENSG00000258202, RPL13AP22, AC024940.6, ENSG00000233381, ENSG00000257643, AC087588.2, AC023158.2, CPNE8, AC121334.3,
CNTN1, ENSG00000257228, AC006197.2, ENSG00000271508, ENSG00000291253, AC025030.2, PLEKHA8P1, ANO6, LOC124903092, AC009464.1, SLC38A2, AC008083.3, AC008083.2, LOC124900322, HDAC7, AQP5-AS1, LARP4, RNU6-1273P, AC068987.2, ACVR1B, RNU6-574P, KRT80, ENSG00000257649, KRT7-AS, KRT84,
KRT75, RARG, PFDN5, ENSG00000288663, TARBP2, AC023509.3, ATP5MC2, CALCOCO1, HOXC12, ENSG00000250654, LOC100240735, AC023794.6, COPZ1, OR6C6, OR6C1, OR6C7P, ENSG00000257414, LOC124902940, AC073487.1, ERBB3, ZC3H10, ESYT1, AC034102.6, MYL6B, MYL6,
MYL6B-AS1, AC073896.5, CS, ENSG00000257303, NEMP1, LRP1-AS, R3HDM2, PIP4K2C, MARCHF9, TSFM, ATP23, LRIG3, RNU6-871P, SLC16A7, TAFA2, RNU6-399P, ENSG00000257664, ENSG00000240027, RXYLT1-AS1, RPL36AP41, TBK1, AC135279.4, ENSG00000288665, RASSF3-AS1, LEMD3,
LOC124902953, MSRB3, ENSG00000256083, LLPH, LLPH-DT, TMBIM4, ENSG00000228144, HELB, LINC02408, LINC02420, ENSG00000256664, AC025423.4, MIR1279, RAB3IP, RAB3IP-DT, AC078922.1, PTPRR, LOC124902964, ZFC3H1, AC011601.1, TBC1D15, ENSG00000257287, AC090503.2, ATXN7L3B, CAPS2
